GO term: beta-N-acetylhexosaminidase activity
Species: Homo sapiens
Database: Gene Ontology annotations
Description: Catalysis of the hydrolysis of terminal non-reducing N-acetyl-D-hexosamine residues in N-acetyl-beta-D-hexosaminides.
Identifier: GO:0004563
Parent terms: is a hexosaminidase activity
Child terms with annotated genes: beta-N-acetylglucosaminidase activity (1); beta-N-acetylgalactosaminidase activity (1)
Aspect: molecular function
Evidence codes: EXP inferred from experiment; IBA biological aspect of ancestor; IDA direct assay; IEA electronic annotation; TAS traceable author statement

Genes annotated directly (4):
- GM2A (ganglioside GM2 activator): enables, IEA
- HEXA (hexosaminidase subunit alpha): enables, EXP PMID:11707436; IDA (occurs in endolysosome lumen; has input N-acetyl-beta-D-galactosaminyl-(1->4)-beta-D-3-sulfogalactosyl-(1->4)-beta-D-glucosyl-(1<->1')-ceramide(1-); has output N-acetyl-beta-D-galactosamine; has output beta-D-3-sulfogalactosyl-(1->4)-beta-D-glucosyl-(1<->1')-ceramide(1-)) PMID:11707436; IDA PMID:8123671; IDA PMID:8672428; 5 more
- HEXB (hexosaminidase subunit beta): enables, EXP PMID:11329289; EXP PMID:11707436; IDA PMID:8123671; TAS PMID:8663217; 5 more
- HEXD (hexosaminidase D): enables, IDA PMID:23099419; IDA PMID:27149221; IEA

Complexes and other annotated entities (3):
- Beta-hexosaminidase A complex: enables, IDA PMID:6458607
- Beta-hexosaminidase B complex: enables, IDA PMID:11707436
- Beta-hexosaminidase S complex: enables, IDA PMID:11707436
